prp19 complex
Homo sapiens, Harmonizome dataset GO Cellular Component Annotations 2015

A protein complex consisting of Prp19 and associated proteins that is involved in the transition from the precatalytic spliceosome to the activated form that catalyzes step 1 of splicing, and which remains associated with the spliceosome through the second catalytic step. It is widely conserved, found in both yeast and mammals, though the exact composition varies. In S. cerevisiae, it contains Prp19p, Ntc20p, Snt309p, Isy1p, Syf2p, Cwc2p, Prp46p, Clf1p, Cef1p, and Syf1p. (Gene Ontology, GO_0000974)

Link: http://amigo.geneontology.org/amigo/term/GO:0000974
Set type: cellular component

Genes (6):
- CDC5L (cell division cycle 5 like)
- CTNNBL1 (catenin beta like 1)
- HSPA8 (heat shock protein family A (Hsp70) member 8)
- POLR2A (RNA polymerase II subunit A)
- PRPF19 (pre-mRNA processing factor 19)
- U2AF2 (U2 small nuclear RNA auxiliary factor 2)
